# focal adhesion

Organism: Macaca mulatta
Source: Gene Ontology annotations
Aspect: cellular component
Evidence codes: IBA biological aspect of ancestor; IEA electronic annotation; ISS sequence or structural similarity

A cell-substrate junction that anchors the cell to the extracellular matrix and that forms a point of termination of actin filaments. In insects focal adhesion has also been referred to as hemi-adherens junction (HAJ).

Genes annotated directly (15):
- ACTG1 (actin gamma 1): located in, ISS
- ACTN1 (actinin alpha 1): located in, IEA; ISS
- BLOC1S6 (biogenesis of lysosomal organelles complex 1 subunit 6): is active in, IBA; IEA
- CAV1 (caveolin 1): colocalizes with, IBA
- CAV2 (caveolin 2): colocalizes with, IBA; IEA
- CAV3 (caveolin 3): colocalizes with, IBA
- EFNA1 (ephrin A1): is active in, IEA
- GSN (gelsolin): colocalizes with, IEA; ISS
- ITGB1 (integrin subunit beta 1): located in, IEA | colocalizes with, IEA | is active in, IBA
- LOC705671 (actin, cytoplasmic 1): located in, ISS
- MYH9 (myosin heavy chain 9): colocalizes with, IEA; ISS
- PTPN11 (protein tyrosine phosphatase non-receptor type 11): is active in, IEA
- PXN (paxillin): is active in, IBA | located in, IEA; ISS
- SLC6A4 (solute carrier family 6 member 4): located in, IEA; ISS
- XIRP2 (xin actin binding repeat containing 2): colocalizes with, IBA; IEA

Genes annotated directly: located in, IEA | is active in, IBA (20):
BCAR1 DLC1 ENAH ILK LIMS2 LPXN PARVB PARVG PEAK1 PTK2 PTK2B TGFB1I1 TLN1 TLN2 TNS1 TNS2 TNS3 VASP VCL ZYX

Genes annotated directly: located in, IEA (68):
- ACTN2 (actinin alpha 2)
- ACTN3 (actinin alpha 3)
- ADGRB1 (adhesion G protein-coupled receptor B1)
- AJUBA (ajuba LIM protein)
- AMBRA1 (autophagy and beclin 1 regulator 1)
- ARHGAP26 (Rho GTPase activating protein 26)
- ATAT1 (alpha tubulin acetyltransferase 1)
- AVIL (advillin)
- CASS4 (Cas scaffold protein family member 4)
- CD2AP (CD2 associated protein)
- CERS5 (ceramide synthase 5)
- CORO2B (coronin 2B)
- CPNE3 (copine 3)
- CTTN (cortactin)
- DIXDC1 (DIX domain containing 1)
- EPB41L5 (erythrocyte membrane protein band 4.1 like 5)
- EPHA2 (EPH receptor A2)
- FAM107A (family with sequence similarity 107 member A)
- FERMT2 (FERM domain containing kindlin 2)
- FES (FES proto-oncogene, tyrosine kinase)
- FLII (FLII actin remodeling protein)
- FOCAD (focadhesin)
- GAK (cyclin G associated kinase)
- GIT1 (GIT ArfGAP 1)
- GRB7 (growth factor receptor bound protein 7)
- HCK (HCK proto-oncogene, Src family tyrosine kinase)
- ITGA1 (integrin subunit alpha 1)
- ITGA11 (integrin subunit alpha 11)
- ITGA2 (integrin subunit alpha 2)
- ITGA2B (integrin subunit alpha 2b)
- ITGAV (integrin subunit alpha V)
- LCP1 (lymphocyte cytosolic protein 1)
- LIMD1 (LIM domain containing 1)
- LIMK1 (LIM domain kinase 1)
- MAP2K1 (mitogen-activated protein kinase kinase 1)
- MAP2K2 (mitogen-activated protein kinase kinase 2)
- MAPK1 (mitogen-activated protein kinase 1)
- MAPK3 (mitogen-activated protein kinase 3)
- MAPRE1 (microtubule associated protein RP/EB family member 1)
- MAPRE2 (microtubule associated protein RP/EB family member 2)
- MISP (mitotic spindle positioning)
- MTSS2 (MTSS I-BAR domain containing 2)
- NEDD9 (neural precursor cell expressed, developmentally down-regulated 9)
- NOX4 (NADPH oxidase 4)
- NPHS1 (NPHS1 adhesion molecule, nephrin)
- PALLD (palladin, cytoskeletal associated protein)
- PDLIM7 (PDZ and LIM domain 7)
- PDPK1 (3-phosphoinositide dependent protein kinase 1)
- PGM5 (phosphoglucomutase 5)
- PIK3R2 (phosphoinositide-3-kinase regulatory subunit 2)
- PPFIA1 (PTPRF interacting protein alpha 1)
- PRAG1 (PEAK1 related, kinase-activating pseudokinase 1)
- PRUNE1 (prune exopolyphosphatase 1)
- PTPRA (protein tyrosine phosphatase receptor type A)
- PTPRC (protein tyrosine phosphatase receptor type C)
- RHOU (ras homolog family member U)
- RSU1 (Ras suppressor protein 1)
- SH3KBP1 (SH3 domain containing kinase binding protein 1)
- SLC9A5 (solute carrier family 9 member A5)
- SORBS1 (sorbin and SH3 domain containing 1)
- SORBS2 (sorbin and SH3 domain containing 2)
- SRC (SRC proto-oncogene, non-receptor tyrosine kinase)
- SYNE2 (spectrin repeat containing nuclear envelope protein 2)
- TEK (TEK receptor tyrosine kinase)
- TES (testin LIM domain protein)
- THSD1 (thrombospondin type 1 domain containing 1)
- TRIM15 (tripartite motif containing 15)
- WASF1 (WASP family member 1)

Genes annotated directly: is active in, IBA | located in, IEA (13):
- ITGB6 (integrin subunit beta 6)
- FBLIM1 (filamin binding LIM protein 1)
- PARVA (parvin alpha)
- ITGB3 (integrin subunit beta 3)
- NRP1 (neuropilin 1)
- FERMT1 (FERM domain containing kindlin 1)
- TRIP6 (thyroid hormone receptor interactor 6)
- LIMS1 (LIM zinc finger domain containing 1)
- SYNPO2 (synaptopodin 2)
- PLEC (plectin)
- ASAP3 (ArfGAP with SH3 domain, ankyrin repeat and PH domain 3)
- LASP1 (LIM and SH3 protein 1)
- TNS4 (tensin 4)

Genes annotated directly: colocalizes with, IEA (7):
- ADAM17 (ADAM metallopeptidase domain 17)
- DAG1 (dystroglycan 1)
- EZR (ezrin)
- MSN (moesin)
- PHLDB2 (pleckstrin homology like domain family B member 2)
- RDX (radixin)
- SORBS3 (sorbin and SH3 domain containing 3)

Genes annotated directly: is active in, IBA (15):
- A0A5F8A7I1
- ARHGAP24 (Rho GTPase activating protein 24)
- DST (dystonin)
- EFS (embryonal Fyn-associated substrate)
- EVL (Enah/Vasp-like)
- ITGB2 (integrin subunit beta 2)
- ITGB4 (integrin subunit beta 4)
- ITGB5 (integrin subunit beta 5)
- ITGB7 (integrin subunit beta 7)
- ITGB8 (integrin subunit beta 8)
- ITGBL1 (integrin subunit beta like 1)
- LPP (LIM domain containing preferred translocation partner in lipoma)
- NEXN (nexilin F-actin binding protein)
- PEAK3 (PEAK family member 3)
- SDC4 (syndecan 4)

Genes annotated directly: located in, IEA | colocalizes with, IEA (4):
FLRT1, FLRT2, FLRT3, ITGA5

Identifier: GO:0005925
Synonyms: connecting hemi-adherens junction; focal contact; HAJ; hemi-adherens junction
Parent terms: is a cell-substrate junction
